Organism: Homo sapiens
Source: Enrichr library PFOCR Pathways 2023
Set type: genes read from a pathway figure of a published paper
Resource: https://pfocr.wikipathways.org/

Genes (9):
- BAD (BCL2 associated agonist of cell death)
- BAX (BCL2 associated X, apoptosis regulator)
- BDNF (brain derived neurotrophic factor)
- BRAF (B-Raf proto-oncogene, serine/threonine kinase)
- CRK (CRK proto-oncogene, adaptor protein)
- DAO (D-amino acid oxidase)
- FRS2 (fibroblast growth factor receptor substrate 2)
- GRB2 (growth factor receptor bound protein 2)
- NGF (nerve growth factor)

Gene set: PMC6404589 F5
Study: PMC6404589
